GO term: long-chain fatty acid-CoA ligase activity
Species: Escherichia coli K-12
Database: Gene Ontology annotations
Description: Catalysis of the reaction: a long-chain fatty acid + ATP + CoA = a long-chain fatty acyl-CoA + AMP + diphosphate. A long-chain fatty acid has an aliphatic tail containing 13 to 22 carbons.
Identifier: GO:0004467
Synonyms: long-chain acyl-CoA synthetase activity; long-chain-fatty-acid-CoA ligase activity; long-chain-fatty-acyl-CoA synthetase activity
Parent terms: is a fatty acid-CoA ligase activity
Aspect: molecular function
Evidence codes: EXP inferred from experiment; IBA biological aspect of ancestor; IDA direct assay; IEA electronic annotation; IMP mutant phenotype

Genes annotated directly (2):
- aas (fused 2-acylglycerophospho-ethanolamine acyltransferase/acyl-acyl carrier protein synthetase): enables, IBA
- fadD (long-chain-fatty-acid--CoA ligase): enables, IMP PMID:1460045; EXP PMID:15213221; IDA PMID:4909455; IDA PMID:7016858; 2 more
